Relations of Homo sapiens MAL in curated interaction databases, through Pathway Commons

MAL interacts with AMHR2 (IntAct/BioGRID) [PMID 32296183]; AQP6 (IntAct/BioGRID) [PMID 32296183]; BCL2L13 (IntAct/BioGRID) [PMID 32296183]; BTK (IntAct) [PMID 22366891]; BTN2A1 (IntAct/BioGRID) [PMID 32296183]; CALN1 (IntAct/BioGRID) [PMID 32296183]; CD300LG (IntAct/BioGRID) [PMID 32296183]; CD3G (IntAct/BioGRID) [PMID 32296183]; CD40 (IntAct/BioGRID) [PMID 32296183]; CD53 (IntAct/BioGRID) [PMID 32296183]; CD69 (IntAct/BioGRID) [PMID 32296183]; CLDN14 (IntAct/BioGRID) [PMID 32296183]; CLDN20 (IntAct/BioGRID) [PMID 32296183]; CLDN7 (IntAct/BioGRID) [PMID 32296183]; CLDN9 (IntAct/BioGRID) [PMID 32296183]; CLEC4C (IntAct/BioGRID) [PMID 32296183]; CLSTN3 (IntAct/BioGRID) [PMID 32296183]; CPLX4 (IntAct/BioGRID) [PMID 32296183]; CREB3L1 (IntAct/BioGRID) [PMID 32296183]; CXADR (IntAct/BioGRID) [PMID 32296183]; DAGLA (IntAct/BioGRID) [PMID 32296183]; EDA (IntAct/BioGRID) [PMID 25416956, 31515488, 32296183]; EMP1 (IntAct/BioGRID) [PMID 32296183]; EVI2A (IntAct/BioGRID) [PMID 32296183]; FAM209A (IntAct/BioGRID) [PMID 32296183].
MAL interacts with FCRL2 (IntAct/BioGRID) [PMID 32296183]; FIBCD1 (IntAct/BioGRID) [PMID 25416956, 32296183]; FNDC9 (IntAct/BioGRID) [PMID 32296183]; GJA8 (IntAct/BioGRID) [PMID 32296183]; GJB1 (IntAct/BioGRID) [PMID 32296183]; GPR152 (IntAct/BioGRID) [PMID 32296183]; GRAMD1A (IntAct/BioGRID) [PMID 32296183]; GSG1L (IntAct/BioGRID) [PMID 32296183]; HIBADH (IntAct/BioGRID) [PMID 32296183]; IL10RA (IntAct/BioGRID) [PMID 32296183]; IL20RB (IntAct/BioGRID) [PMID 32296183]; JAML (IntAct/BioGRID) [PMID 32296183]; KCNA1 (IntAct/BioGRID) [PMID 32296183]; KCNA10 (IntAct/BioGRID) [PMID 32296183]; KCNMB4 (IntAct/BioGRID) [PMID 32296183]; KLRC1 (IntAct/BioGRID) [PMID 25416956, 32296183]; LDLRAD1 (IntAct/BioGRID) [PMID 25416956, 31515488, 32296183]; LMAN2L (IntAct/BioGRID) [PMID 32296183]; LMNA (BioGRID) [PMID 24623722]; LRRC25 (IntAct/BioGRID) [PMID 32296183]; LRTM1 (IntAct/BioGRID) [PMID 32296183]; LSMEM1 (IntAct/BioGRID) [PMID 25416956]; LYN (IntAct) [PMID 22366891]; MC4R (IntAct/BioGRID) [PMID 28298427]; MS4A4A (IntAct/BioGRID) [PMID 32296183].
MAL interacts with MYD88 (IntAct/BioGRID) [PMID 21988832]; NCAPH2 (IntAct/BioGRID) [PMID 32296183]; NKAIN4 (IntAct/BioGRID) [PMID 32296183]; NPDC1 (IntAct/BioGRID) [PMID 32296183]; OPRM1 (IntAct/BioGRID) [PMID 32296183]; PERP (IntAct/BioGRID) [PMID 32296183]; PIK3R1 (IntAct) [PMID 22366891]; PLA2G10 (IntAct/BioGRID) [PMID 32296183]; PRRT1 (IntAct/BioGRID) [PMID 32296183]; PTK2 (IntAct) [PMID 22366891]; PTPRN (IntAct/BioGRID) [PMID 25416956]; RAMP1 (IntAct/BioGRID) [PMID 32296183]; SDC4 (IntAct/BioGRID) [PMID 32296183]; SGCB (IntAct/BioGRID) [PMID 32296183]; SHISA3 (IntAct/BioGRID) [PMID 32296183]; SHISA4 (IntAct/BioGRID) [PMID 32296183]; SLC10A1 (IntAct/BioGRID) [PMID 32296183]; SLC35C2 (IntAct/BioGRID) [PMID 32296183]; SMIM3 (IntAct/BioGRID) [PMID 25416956, 32296183]; SPINT1 (IntAct/BioGRID) [PMID 32296183]; SRC (IntAct) [PMID 22366891]; STX1A (IntAct/BioGRID) [PMID 32296183]; SYK (IntAct) [PMID 22366891]; SYNDIG1 (IntAct/BioGRID) [PMID 32296183]; TEX29 (IntAct/BioGRID) [PMID 32296183].
MAL interacts with TIGIT (IntAct/BioGRID) [PMID 32296183]; TM4SF18 (IntAct/BioGRID) [PMID 32296183]; TMEM106C (IntAct/BioGRID) [PMID 32296183]; TMEM174 (IntAct/BioGRID) [PMID 32296183]; TMEM207 (IntAct/BioGRID) [PMID 32296183]; TMEM213 (BioGRID) [PMID 32296183]; TMEM248 (IntAct/BioGRID) [PMID 32296183]; TMEM30A (IntAct/BioGRID) [PMID 32296183]; TMEM52B (IntAct/BioGRID) [PMID 32296183]; TNFSF14 (IntAct/BioGRID) [PMID 32296183]; TSPO2 (IntAct/BioGRID) [PMID 32296183]; USP7 (IntAct/BioGRID) [PMID 21988832].